Organism: Homo sapiens
Source: Harmonizome dataset PFOCR Pathway Figure Associations 2024
Set type: pathway
Association: protein-pathway associations extracted from figures in published literature
Measurement: association by literature curation

Genes (7):
RAD51C POLN XRCC4 RAD51 PALB2 LIG4 BRCA1

Gene list: PMC2922498__F2
Schematic for DSB repair by HR and NHEJ pathways (Pathway Figure Optical Character Recognition, )
Study: PMC2922498
Link: https://pfocr.wikipathways.org/figures/PMC2922498__F2.html
